ADCK5 (aarF domain containing kinase 5)
Homo sapiens, KEA3, GTEx.coexp library

Content: genes co-expressed with the kinase across GTEx samples

Co-expressed genes (300):
AMN, CASP6, PARP10, PIDD1, SPOUT1, CHKB, FASTK, MZF1, MAMDC4, NOXA1, TOP3B, GRTP1, TJP3, SIRT6, RAD9A, HCN3, GAU1, RHOT2, GSS, NHERF1, YJU2B, CCS, DCAF15, NELFA, VIL1,
VPS28, AP5Z1, IRF3, CES2, ZNF688, RAB37, SPSB3, PGBD2, PTPN18, HDAC3, SUGP1, MUTYH, RANBP10, DEPDC5, HDHD3, ATP2A3, ATF6B, MARVELD3, WRAP73, CENPT, SGSM3, ZBTB48, CLN3, GSTK1, TKFC,
IDUA, TMEM45B, DQX1, ANAPC2, ARRDC1, DENND2D, RNF43, PRR14, TMUB2, MIGA2, HDAC10, ZNF600, PLA2G4B, CC2D1A, TRABD, ZNF414, TRAF2, RNF44, CLK2, TRIM14, AP4B1, ARHGAP27, NEIL1, CLUHP3, DMAP1,
PPP6R2, GTF3C5, MAEA, DDX56, LIG1, ZNF692, ZGPAT, LMNTD2, YDJC, SH2B1, DFFB, MRPL53, GFER, GAK, ARHGEF18, TMEM238, SPPL2B, ABCC10, TTC31, SLC35H1, EBP, SLC66A1, TMCO6, RABEP2, SH3BP5L,
ZNF513, ANO9, SNRNP70, UPF1, MOGAT2, GGA3, TRIM11, GSDMB, ANKS4B, LLGL2, USP21, FBRSL1, NUBP2, TRAPPC14, DNASE1, EME2, NAPRT, RCE1, FHIP1B, SULT1A1, CXXC1, CCDC142, E4F1, OGFOD2, FADS6,
AUP1, TRMT2A, TELO2, CLASRP, ZNF276, INTS6L, ATG4B, LRRC75A, ULK3, CHMP1A, CRYGS, CDK10, LDLRAP1, RBCK1, CDHR5, HAUS5, INO80E, NCLN, SKIC2, CHTF18, TYSND1, ARSA, DGKQ, RBM10, MOGAT3,
NSUN5P1, ACSF3, CHST5, SLC37A1, PNKP, PLEKHJ1, MGAT4B, FBXL6, POLE, GLI4, U2AF2, NPRL2, NFATC2IP, GPR35, RAB24, AFG3L1P, ZFYVE27, MAPK13, LEMD2, ATAD3B, DGCR8, TMEM175, PPP1R16A, TEPSIN, ACBD6,
TUBGCP6, BRAT1, NADSYN1, DUS1L, P2RX4, COASY, ARMC7, TSEN54, RETREG3, CASP16P, SFI1, HEXD, VPS16, FAAP100, PSD4, CDK5RAP3, FAM174C, MYO7B, TDP2, ZNF212, ZNF789, BAIAP2L2, AARS2, INTS11, PTPRH,
TOR2A, RER1, KLC4, FBXO46, CORO2A, FZR1, HINFP, RNPEP, DOLPP1, NIT1, MAP2K2, EDC4, TOP6BL, ATP13A1, SEMA4G, SH3BP1, CDK3, NHERF4, EPB41, CYP4F12, TSPAN17, DGAT1, RAVER1, DPH7, CAPN15,
WDR18, STRIP1, LIME1, CROCCP2, TNFRSF14, LYPLA2, PCNX3, CDK11A, AP1G2, ZFYVE19, METTL17, TST, SLC36A1, PHRF1, CAPN5, HECTD3, BAK1, METTL25B, HSBP1L1, CUL9, PLCB3, POLR2H, MYL5, NT5C, GFOD2,
KLHL17, HNF4A, SLC52A2, GALNS, LRRC45, TONSL, C1orf35, COG4, FCSK, ST14, ZFAND2B, TRMT1, RASSF7, SLC67A1, FANCG, CNOT3, NDOR1, CAPN10, PPP1R35, RCCD1, SELENOO, CLRN3, ANKZF1, MEN1, TMEM259,
EPS8L3, CCDC61, CIAO3, TNFRSF25, SIRT7, WDR24, TUBGCP2, ZNF335, SCAP, CALML4, TARBP2, LINC01637, SARS2, MED16, KMT5C, ENTPD8, GRK2, USP3, SIGIRR, WASH2P, TAFAZZIN, STX10, MTG1, CCDC88B, ACAD10
